Organism: Homo sapiens
Source: ChEA3 tissue library, other lower GI
Content: genes co-expressed with the factor in samples of this tissue

Co-expressed genes (300):
PPIP5K2, SNX13, TBL1XR1, MIB1, MED13, ZNF148, SP3, ZZZ3, RIF1, UBE3A, CHD1, STAG1, MATR3, CAND1, ATF7IP, BRWD1, RICTOR, ZNF484, LNPEP, PTBP2, ZNF678, AQR, RLIM, SMCHD1, LRP6,
ZNF638, N4BP2, SMAD4, XPO4, ACAP2, ZNF518B, NHLRC2, ZBTB44, PTAR1, STAG2, ARHGAP5, PDS5A, HECTD1, SENP6, RLF, ZBTB37, DCP2, RC3H1, LTN1, MKLN1, FBXL4, EPC2, ATP7A, ZNF12, USP37,
ZMYM2, PIK3CA, DICER1, TOGARAM1, ARL5A, RO60, PHC3, ZNF207, HACE1, RBM12, ZBTB41, BRAF, MARCHF7, SMARCAD1, PGAP1, RP11-536C10.3, CHML, BRWD3, ARID2, CLASP2, RB1CC1, SMAD5, PTPN4, LATS1, MRPS30,
UBA6, UBR3, DIS3, ZC3H11A, TOPBP1, DZIP3, NCBP1, PCM1, ZNF594, DYRK1A, SP4, CLOCK, UBR1, SAMTOR, SPRED1, ATAD2B, LIN7C, DMXL1, TPP2, TMEM106B, MON2, RASA1, NUP58, ZYG11B, ARL5B,
ATF2, WDR36, BMPR1A, USP33, PCNX4, ZNF451, HCFC2, ZDHHC21, HECTD2, TRIM33, ZNF780B, VPS54, PPP6R3, RAPGEF6, AKAP11, ZFP62, IPO11, PHF20L1, PYGO1, NEDD1, CAPN7, HNRNPLL, CCDC88A, RNF169, CASD1,
SKIC3, TRPM7, MAP4K3, MAP3K7, ATP11C, CEP120, PIK3C3, RBM27, ZNF441, DOP1A, ZFX, OSBPL8, MORC3, CDK17, GPBP1, TENT2, G3BP1, ZNF17, LIN54, RAP2A, SCFD1, KLHL15, MED23, TRAPPC11, TMEM168,
WAPL, PHF3, ARHGAP12, CPSF6, ZBTB11, PIK3C2A, TAS2R31, TAS2R15P, DCUN1D1, RANBP2, RALGAPA1, FBXO30, RNF138, KANSL1L, RBM26, TASOR, TRIM23, ZNF227, ZNF510, JMJD1C, TOP2B, TET2, KLHL11, AGTPBP1, ZDBF2,
CEP85L, POU2F1, SPAST, G2E3, ZNF354C, TRIP11, ZNF254, WASHC4, MSH6, LEMD3, DHX15, ERBIN, ZFR, SLC35F5, FER, MINDY3, FUBP1, PRDM5, RAB3GAP2, TAS2R19, TNPO1, SOS1, ICE1, TAS2R64P, SPAG9,
RTTN, ZFYVE9, MAP2K4, BLTP3B, TRAPPC8, BCLAF1, ALG10B, INTS6L, BLTP1, C9orf72, RGPD6, PEG3, AGPS, PPP1R12A, DENND4C, ARFGEF1, ZNF24, ZFP1, XPO1, SMARCA5, ZNF736, ITCH, RASA2, MAP3K2, FBXO3,
DNAJB14, CACUL1, ASF1A, SNX14, VCPIP1, AC073052.1, ZBED6, ZMYM1, SCYL2, NPAT, PJA2, RBM12B, TAS2R14, PUS7L, FRS2, MLH3, CSDE1, ZNF81, SCAF11, QSER1, ZNF627, ATE1, PDE7A, ATM, ZNF45,
SF3B1, KLF12, ZNF776, RC3H2, TPR, MEX3C, HAUS6, PRKCI, FANCM, MGA, KLHL28, REST, ZNF654, MARCHF1, PIAS2, ZNF235, FEM1B, AC092881.1, DMTF1, DENND4A, SLC35A5, ZNF184, CRBN, N4BP2L2, KLHL9,
PLEKHA8, DNA2, ZFAND4, MAPK8, KNTC1, NAA25, CCNT1, GPAM, MANEA, STRN, INPP5F, PHIP, OTULIN, RELCH, RCBTB2, KATNAL1, ICE2, USP45, NUFIP2, LRRC40, ZNF33A, GNPDA2, SOS2, CRYBG3, APPBP2

Transcription factor: ZNF644 (zinc finger protein 644)
